Organism: Dictyostelium discoideum
Source: Gene Ontology annotations
Aspect: biological process
Evidence codes: IEA electronic annotation

Genes annotated directly (1):
- rab7B (Rab GTPase): involved in, IEA

Further genes annotated to more specific terms (1):
- prmt1 (protein arginine methyltransferase)

GO term: regulation of immune system process
Any process that modulates the frequency, rate, or extent of an immune system process.
Identifier: GO:0002682
Parent terms: is a regulation of biological process
Regulates: regulates immune system process
Child terms with annotated genes: regulation of hemopoiesis (1)
